Organism: Xenopus tropicalis
Source: Gene Ontology annotations
Aspect: biological process
Evidence codes: IBA biological aspect of ancestor

Genes annotated directly (1):
- mst1 (macrophage stimulating 1): involved in, IBA

Further genes annotated to more specific terms (20):
- cish (cytokine inducible SH2 containing protein)
- gh2 (growth hormone 2)
- il10 (interleukin 10)
- il7r (interleukin 7 receptor)
- kit (KIT proto-oncogene receptor tyrosine kinase)
- lep (leptin)
- LOC100497196 (prolactin)
- LOC100498019 (prolactin)
- LOC108647342 (suppressor of cytokine signaling 1)
- pias1 (protein inhibitor of activated STAT 1)
- pias2 (protein inhibitor of activated STAT 2)
- pias3 (protein inhibitor of activated STAT 3)
- pias4 (protein inhibitor of activated STAT 4)
- prl (prolactin, gene 1)
- prl.2 (prolactin, gene 2)
- ptpn2 (protein tyrosine phosphatase, non-receptor type 2)
- socs1 (suppressor of cytokine signaling 1)
- socs2 (suppressor of cytokine signaling 2)
- socs3 (suppressor of cytokine signaling 3)
- socs3l (suppressor of cytokine signaling 3-Like)

GO term: regulation of receptor signaling pathway via JAK-STAT
Any process that modulates the frequency, rate or extent of receptor signaling via JAK-STAT.
Identifier: GO:0046425
Parent terms: is a regulation of receptor signaling pathway via STAT
Regulates: regulates cell surface receptor signaling pathway via JAK-STAT
Child terms with annotated genes: negative regulation of receptor signaling pathway via JAK-STAT (11); positive regulation of receptor signaling pathway via JAK-STAT (9)
